GO term: retina layer formation
Species: Rattus norvegicus
Database: Gene Ontology annotations
Description: The process in which the vertebrate retina is organized into three laminae: the outer nuclear layer (ONL), which contains photoreceptor nuclei; the inner nuclear layer (INL), which contains amacrine, bipolar and horizontal cells; and the retinal ganglion cell (RGC) layer. Between the inner and outer nuclear layers, the outer plexiform layer (OPL) contains connections between the photoreceptors and bipolar and horizontal cells. The inner plexiform layer (IPL) is positioned between the INL and the ganglion cell layer and contains the dendrites of RGCs and processes of bipolar and amacrine cells. Spanning all layers of the retina are the radially oriented Mueller glia.
Identifier: GO:0010842
Synonyms: retinal lamination; retinal layer formation
Parent terms: is a anatomical structure formation involved in morphogenesis; part of neural retina development; part of retina morphogenesis in camera-type eye
Aspect: biological process
Evidence codes: IBA biological aspect of ancestor; IEA electronic annotation; IMP mutant phenotype; ISO sequence orthology; ISS sequence or structural similarity

Genes annotated directly (4):
- Rs1 (retinoschisin 1): acts upstream of or within, ISO | involved in, IBA
- Dscam (DS cell adhesion molecule): involved in, ISS
- Slc1a1 (solute carrier family 1 member 1): acts upstream of or within, ISO | involved in, ISO
- Mir145 (microRNA 145): involved in, IMP PMID:34291866

Genes annotated directly: involved in, ISO (6):
- Hipk2 (homeodomain interacting protein kinase 2)
- Prom1 (prominin 1)
- Hipk1 (homeodomain interacting protein kinase 1)
- Tfap2a (transcription factor AP-2 alpha)
- Tfap2b (transcription factor AP-2 beta)
- Megf11 (multiple EGF-like-domains 11)

Genes annotated directly: acts upstream of or within, ISO (8):
- Arl6 (ARF like GTPase 6)
- Crb1 (crumbs cell polarity complex component 1)
- Fat3 (FAT atypical cadherin 3)
- Fjx1 (four-jointed box kinase 1)
- Irx6 (iroquois homeobox 6)
- Large1 (LARGE xylosyl- and glucuronyltransferase 1)
- Ndp (norrin cystine knot growth factor NDP)
- Rdh13 (retinol dehydrogenase 13)

Genes annotated directly: involved in, IEA; ISO (4):
Atp8a2, Calb1, Foxn4, Sdk2

Genes annotated directly: involved in, ISS; IEA; ISO (4):
- Ptf1a (pancreas associated transcription factor 1a)
- Lhx1 (LIM homeobox 1)
- Tspan12 (tetraspanin 12)
- Ptprm (protein tyrosine phosphatase, receptor type, M)
